# FATZ binding

Organism: Bos taurus
Source: Gene Ontology annotations
Aspect: molecular function
Evidence codes: IEA electronic annotation

Binding to a member of the FATZ family of proteins, filamin-, actinin-, and telethonin-binding proteins of the Z-disc of striated muscle. FATZ proteins are located in the Z-disc of the sarcomere and are involved in a complex network of interactions with other Z-band components.

Genes annotated directly (1):
- ACTN2 (actinin alpha 2): enables, IEA

Identifier: GO:0051373
Synonyms: calsarcin 1 binding; calsarcin 2 binding; calsarcin 3 binding; calsarcin binding; FATZ 1 binding; FATZ 2 binding
Parent terms: is a cytoskeletal protein binding
